Organism: Homo sapiens
Source: miEAA, miRTarBase mature

microRNAs (1):
hsa-miR-335-5p

microRNA set: ENHO
